# unsaturated fatty acid biosynthetic pathway

Organism: Rattus norvegicus
Source: Rat Genome Database Pathway Ontology annotations
Evidence codes: IEA electronic annotation

The C16 palmitate product of the fatty acid biosynthetic pathway can be esterifed to triacylglycerol or converted to longer chain saturated and unsaturated fatty acid molecules by elongases and desaturases, depending on the needs of the cell. Unsaturated fatty acids are essential membrane components.

Genes annotated directly: IEA from KEGG (25):
- Fads1 (fatty acid desaturase 1)
- Acot5 (acyl-CoA thioesterase 5)
- Acox3 (acyl-CoA oxidase 3, pristanoyl)
- Hacd1 (3-hydroxyacyl-CoA dehydratase 1)
- Tecr (trans-2,3-enoyl-CoA reductase)
- Acot2 (acyl-CoA thioesterase 2)
- Acot4 (acyl-CoA thioesterase 4)
- Baat (bile acid CoA:amino acid N-acyltransferase)
- Acot3 (acyl-CoA thioesterase 3)
- Pecr (peroxisomal trans-2-enoyl-CoA reductase)
- Elovl5 (ELOVL fatty acid elongase 5)
- Hadha (hydroxyacyl-CoA dehydrogenase trifunctional multienzyme complex subunit alpha)
- Fads2 (fatty acid desaturase 2)
- Acot7 (acyl-CoA thioesterase 7)
- Acaa1a (acetyl-CoA acyltransferase 1A)
- Elovl2 (ELOVL fatty acid elongase 2)
- Scd (stearoyl-CoA desaturase)
- Hsd17b12 (hydroxysteroid (17-beta) dehydrogenase 12)
- Scd2 (stearoyl-Coenzyme A desaturase 2)
- Acox1 (acyl-CoA oxidase 1)
- Elovl6 (ELOVL fatty acid elongase 6)
- Acaa1b (acetyl-Coenzyme A acyltransferase 1B)
- Scd4 (stearoyl-coenzyme A desaturase 4)
- Hacd2 (3-hydroxyacyl-CoA dehydratase 2)
- Acot1 (acyl-CoA thioesterase 1)

Identifier: PW:0001137
Parent terms: is a fatty acid biosynthetic pathway
